negative regulation of nervous system process
Mus musculus, Gene Ontology annotations

Any process that stops, prevents, or reduces the frequency, rate or extent of a neurophysiological process.

Identifier: GO:0031645
Synonyms: down regulation of neurological process; down-regulation of neurological process; downregulation of neurological process; negative regulation of neurological process; negative regulation of neurological system process; negative regulation of neurophysiological process
Parent terms: is a regulation of nervous system process; is a negative regulation of multicellular organismal process
Regulates: negatively regulates nervous system process
Child terms with annotated genes: negative regulation of myelination (11); negative regulation of transmission of nerve impulse (11); negative regulation of sensory perception of pain (3); negative regulation of detection of mechanical stimulus involved in sensory perception of touch (1)
Aspect: biological process
Evidence codes: IMP mutant phenotype

Genes annotated directly (1):
- Calca (calcitonin/calcitonin-related polypeptide, alpha): acts upstream of or within, IMP PMID:11717154

Further genes annotated to more specific terms (26):
Mrgprx1 Tnfrsf21 Ccn3 Ctsc Fig4 Cntnap2 Glra1 Npy2r Gpr35 Tmem98 Eif2ak3 Hcrt Grp Avpr1a Jam2 Ifng Lpin1 Pyy Cacnb3 Mtmr2 Mtnr1b Pten Tac4 Tnf Avp
Kcnc4
